Organism: Homo sapiens
Source: Harmonizome dataset HMDB Metabolites of Enzymes
Set type: metabolite
Association: protein-metabolite associations by manual literature curation
Measurement: association by literature curation

Genes (7):
- AKR1C2 (aldo-keto reductase family 1 member C2)
- PTGS2 (prostaglandin-endoperoxide synthase 2)
- PTGS1 (prostaglandin-endoperoxide synthase 1)
- AKR1C1 (aldo-keto reductase family 1 member C1)
- MAOB (monoamine oxidase B)
- CYP2C9 (cytochrome P450 family 2 subfamily C member 9)
- ALB (albumin)

Set: Ibuprofen
A monocarboxylic acid that is propionic acid in which one of the hydrogens at position 2 is substituted by a 4-(2-methylpropyl)phenyl group. (Chemical Entities of Biological Interest Ontology, CHEBI_5855)
Link: http://www.hmdb.ca/metabolites/HMDB01925
